VEGFR -> FOXO3A Signaling
Homo sapiens, Enrichr library Elsevier Pathway Collection

Set type: genes taking part in a curated pathway
Resource: http://www.transgene.ru/disease-pathways/

Genes (10):
AKT1 COL18A1 FLT1 FLT4 FOXO3 KDR PDPK1 VEGFA VEGFC VEGFD
